Trophoblastic Neoplasms
Homo sapiens, Enrichr library DisGeNET

Set type: genes associated with a disease
Resource: https://www.disgenet.org

Genes (12):
IDO1, HSPB3, DKK1, HSPB2, EGF, TNF, HSD3B1, TP53, SALL1, TFPI2, GH2, HSPB1
